# nephrogenic diabetes insipidus

Organism: Homo sapiens
Source: Rat Genome Database disease ontology annotations
Evidence codes: EXP inferred from experiment; IAGP association of genotype and phenotype; IDA direct assay; IMP mutant phenotype; ISO sequence orthology; ISS sequence or structural similarity

A diabetes insipidus that is characterized by a complete or partial resistance of the kidneys to vasopressin (ADH).

Genes annotated directly (10):
- SLC4A4 (solute carrier family 4 member 4): ISO PMID:12944321
- RNF40 (ring finger protein 40): ISO PMID:21734099
- SCNN1A (sodium channel epithelial 1 subunit alpha): treatment, ISO PMID:16332930
- CLCNKA (chloride voltage-gated channel Ka): ISO PMID:9916798; ISS from MouseDO
- PTGER4 (prostaglandin E receptor 4): treatment, ISO PMID:19729836
- AKR1B1 (aldo-keto reductase family 1 member B): ISO PMID:10913167
- STIM1 (stromal interaction molecule 1): ISO PMID:26574044
- AQP2 (aquaporin 2): EXP from CTD PMID:16121255; IAGP from ClinVar; IAGP from ClinVar PMID:11853799; 24 more
- AVPR2 (arginine vasopressin receptor 2): EXP from CTD PMID:12414899; IAGP from ClinVar; IAGP from ClinVar PMID:10026829; 15 more
- PRKCA (protein kinase C alpha): EXP from CTD PMID:25006961

Genes annotated directly: ISS from MouseDO (4):
SIRT1 UOX AQP3 GRN

Identifier: DOID:12387
Synonyms: acquired nephrogenic diabetes insipidus; ADH-Resistant Diabetes Insipidus; Congenital Nephrogenic Diabetes Insipidus; Diabetes Insipidus Renalis; NDI; vasopressin-resistant diabetes insipidus
Parent terms: is a kidney disease; is a diabetes insipidus
Child terms with annotated genes: X-linked nephrogenic diabetes insipidus (1); nephrogenic diabetes insipidus type 2 (1)
